ubiquitin conjugating enzyme activity
Candida dubliniensis CD36, Gene Ontology annotations

Isoenergetic transfer of ubiquitin from one protein to another via the reaction X-ubiquitin + Y = Y-ubiquitin + X, where both the X-ubiquitin and Y-ubiquitin linkages are thioester bonds between the C-terminal glycine of ubiquitin and a sulfhydryl side group of a cysteine residue.

Identifier: GO:0061631
Parent terms: is a ubiquitin-protein transferase activity; is a ubiquitin-like protein conjugating enzyme activity
Aspect: molecular function
Evidence codes: IEA electronic annotation

Genes annotated directly: enables, IEA (5):
- RAD6 (E2 ubiquitin-conjugating protein)
- UBC4 (E2 ubiquitin-conjugating protein)
- CD36_34665 (E2 ubiquitin-conjugating protein)
- CD36_11830 (E2 ubiquitin-conjugating protein)
- CD36_50560 (E2 ubiquitin-conjugating protein)
